PMC3994912 F2
Homo sapiens, Enrichr library PFOCR Pathways 2023

Study: PMC3994912
Set type: genes read from a pathway figure of a published paper
Resource: https://pfocr.wikipathways.org/

Genes (17):
ATF4 BAX BMF CAT DAXX DIABLO FADD IFNG MAPK14 PAX3 PDPK1 TANK TICAM1 TLR4 TRAF2 TRAF3 TRAF6
